Organism: Homo sapiens
Source: DisGeNET, all sources
Class: Neoplastic Process

Score below 0.1, mostly text-mined (30):
AFP, IGHV1-12, DDX4, APC, CDKN2B, CYP1A1, DDX1, DNMT3B, ERBB2, FGF4, IFNGR2, IGF1R, IL10, MDM2, KITLG, POLB, RHO, CRIPTO, CRIPTO3, TNF, TP53, XIST, SEM1, MRPL28, SUB1,
RASSF1, SNED1, NXT1, DNMT3L, H3P9

Disease: testicular nonseminoma
UMLS: C1335059
